# ZNF580 (zinc finger protein 580)

Organism: Homo sapiens
Source: ChEA3 tissue library, ovary
Content: genes co-expressed with the factor in samples of this tissue

Co-expressed genes (300):
IMP4 ZNF444 NPRL3 RABL6 AP3D1 UBE2M TMEM201 CAMTA2 PYCR2 WASH3P AKAP8L MAZ POLD1 SLX1A DGKZ DHX34 FUS LONP1 TRAF7 SETD1A UBALD1 PRR12 PTPN23 NOP9 SCAMP4
POLR3H TEDC1 NCOR2 TMEM259 PRELID1 DVL2 JMJD7-PLA2G4B PPP2R3B INTS11 SF3A2 CD320 RNF126 TLE5 ADRM1 CSNK1D TRABD MLST8 CRAMP1 PNPLA2 ABHD17A QPCTL PPP1R9B GLI4 BRAT1 VAMP2
CHERP HDAC10 ZNF598 KLC2 CSK ARRDC1 NT5DC2 NEURL4 C1orf159 DUS1L DENND4B ACAP3 DMPK LMF1 MED16 CEP131 TELO2 GPR137 ATG4D ARHGAP17 NPDC1 CHPF CDK11B PGP KLHL25
REXO1 INPP5E ZNF324 ANAPC2 CAPN10 ZSWIM9 HNRNPM SRM ZNF512B SNX8 LRWD1 RBM14 POMZP3 KMT5C TRIM28 WDR18 MEF2D NDOR1 EPN1 SLC4A2 GRK6 AKT1S1 TCF3 LOXL3 FANCA
TMEM161A DNMT1 FBXL19 ERF FAAP100 CTXN1 P3H4 KIAA2013 TBCD CCDC124 HSPBP1 UBE2J2 LL0XNC01-116E7.1 BRF1 ARHGDIA BAIAP2 MRPL12 PTOV1 GHDC NOC2L SH3GL1 FASN HCFC1 RNF187 MAPK12
NELFB DDX12P PTMS FHL3 SOX12 TMEM175 RAB11B CIMAP1D FAM110A ARFGAP1 ATP13A1 TNK2 GTPBP6 DDX54 GET4 PTDSS2 MRPL28 CCDC85C NPEPL1 ULK1 DVL3 SRCAP MIB2 ZNF784 FAM156B
SIX5 ZDHHC8 SLC39A3 PDLIM7 FOXO6 OGFOD3 CYP27B1 HRAS ABCA2 KIF22 BCL9L DMWD MCM2 ZNF668 MRPS34 RPS2P52 GPS1 B3GAT3 NPHP4 CHTF18 CROCC SART1 LTBP4 MGAT4B MYPOP
SLC25A10 GPR153 SLC19A1 GALNS BCKDK PLA2G6 KLHL17 AKT1 BTBD2 B4GALNT4 TCEA2 SBF1 DOHH RAB40C WFS1 HDAC5 NLGN2 EIF3B DAPK3 TTYH3 LINC02693 RCE1 EDC4 GSK3A HNRNPA0
PIGQ PUSL1 FIZ1 SETD1B FBXO2 CHST14 UBAP2L MED24 SDF4 SLC9A1 C1QTNF12 C21orf58 PCGF2 ANTKMT STK25 TMUB1 MTA1 AHDC1 RNF26 SORBS3 ZBTB17 IRF2BP1 SEPTIN9 TP53I13 RFX1
MAP2K2 LENG8 AC093838.4 NME4 FAM174C DOT1L RAI1 G6PC3 ZC3H18 GTPBP1 RECQL4 TMEM102 NOSIP UBE2SP1 ZMIZ2 WNK2 KRT8P1 FZR1 NAB2 MYBBP1A DNPH1 PRICKLE3 THOP1 ASPNAT CBX2
OXLD1 KRT8P33 GAS2L1 PHRF1 INTS1 EP400 SLC25A39 CIZ1 SREBF1 MXD3 PAM16 RAPGEF1 TRMT61A CD276 MBD3 CARMIL2 GIT1 SRRT CERS1 MED22 REEP4 DGKQ MLLT1 VEGFB TEDC2
METRN OR2AT4 UBE2O TCOF1 SCNN1D PANK4 SAFB2 UBAP1L SKI NCKIPSD VPS51 ATG4B PKMYT1 NCLN ARFRP1 AMDHD2 MAP1S PRPF19 PTPN6 CFL1P2 WIZ PNKP TAF1C IRF3 TESK1
